# negative regulation of actin filament polymerization (GO:0030837)

Organism: Mus musculus
Source: miEAA, GO Annotations indirect mature

microRNAs (38):
mmu-let-7b-5p, mmu-miR-1187, mmu-miR-1198-5p, mmu-miR-124-3p, mmu-miR-136-5p, mmu-miR-149-5p, mmu-miR-17-5p, mmu-miR-223-3p, mmu-miR-297a-5p, mmu-miR-297b-3p, mmu-miR-301b-3p, mmu-miR-30a-5p, mmu-miR-30c-5p, mmu-miR-30e-5p, mmu-miR-329-3p, mmu-miR-340-5p, mmu-miR-34b-5p, mmu-miR-362-3p, mmu-miR-466a-3p, mmu-miR-466a-5p, mmu-miR-466d-3p, mmu-miR-466d-5p, mmu-miR-466e-3p, mmu-miR-466e-5p, mmu-miR-466i-3p,
mmu-miR-466i-5p, mmu-miR-466k, mmu-miR-466l-5p, mmu-miR-466p-5p, mmu-miR-467f, mmu-miR-467g, mmu-miR-511-3p, mmu-miR-541-5p, mmu-miR-669f-3p, mmu-miR-758-3p, mmu-miR-7a-1-3p, mmu-miR-7a-2-3p, mmu-miR-7b-5p
